# THRB (thyroid hormone receptor beta)

Organism: Homo sapiens
Source: ChEA3 tissue library, muscle
Content: genes co-expressed with the factor in samples of this tissue

Co-expressed genes (300):
CIPC CPEB3 LRRC2 ATP1A2 C1orf21 MYOT SATB1 GHR FEM1A KBTBD12 MYPN TRDN MTMR10 PCBD2 LMOD3 CACNA1S LONRF2 CLCN4 ASB8 TXLNB EPM2A ANKRD39 BCL2 CLIC5 COQ8A
KAT2B PRKCQ DCAF6 PTPN3 DAPK2 RNF144B PLA2G4C LMOD2 PYGM CEP68 ANKRD40 MTUS1 USP13 C10orf71 SVIL CEP85 TAPT1 AMPD1 PRKN FBXO40 FYCO1 ADCY2 MYOM2 MYBPC1 JPH1
DTNA NDUFS1 MYOZ1 TBC1D4 ALDH1L1 ANKRD23 KPNA4 SESN1 PPM1A CACNA2D3 EZH1 RPL3L CUL4A HLF EEPD1 RORC UBE2G1 VWA8 WWP1 ASB14 ZNF41 RBFOX1 ZYG11B NRAP STAT5B
CASQ1 PFKFB1 SFMBT1 UBE2D4 AC013461.1 ALDH5A1 NEU3 ART3 FHL1 MBP PRKAR2A GPHN TMCC1 DIS3L KLHL33 NR3C2 PKIA PFKM FSD2 RCOR3 PADI2 TBX15 PARVB KIAA0408 TACC2
PGM1 BOLL COQ7 RPUSD4 PPP2R3A ASB11 ADHFE1 RPP14 PDLIM3 GPD1L CAMK2G SLC7A2 C22orf39 KLHL31 EIF4E3 TMLHE NRDC PATJ SOS2 NOS1 DOP1B VSIG10 PPM1B DGLUCY P2RY2
CAND2 FBXO34 UBR3 DEPTOR KPNA3 MAPT USP25 OSBPL1A FBXL17 FAF1 PHKA1 CASTOR3P SLC36A2 RAF1 KIF1C SGCG AKAP1 FHIP1A LIMCH1 ETFDH CAMK2A HSDL2 PLCD4 HOMER2 KIF1B
ASB15 CD38 DCAF8 CAB39 PAIP2B NXPE3 HJV SMARCA2 SAR1B OGDH KCNJ11 SIRT5 ZBTB44 ACSS2 KANSL3 PER3 SCN4A FXR1 MPP7 LRRC39 CNBP MYOZ3 TMOD4 TRIM54 TTLL11
ACAT1 PPARA SLC9A2 GKAP1 TARS3 USP38 SETD3 VAPB TMEM38A OSBPL11 RNF157 TCAP FOXN3 NT5C1A ASB4 PHKB CLCN1 GIMAP8 RPS6KA3 TRAPPC9 PHKG1 HSPA2 LYRM7 ANK1 SLC49A4
NMNAT3 KCNA7 RRAGD PLCL1 RYR1 TSPYL1 MTMR3 TRMT2B GPR157 SLC25A12 ADSS1 CRY2 AQP4 ZFYVE9 DCUN1D2 ASB2 TCEA3 ESR1 RHOBTB1 TADA2B ACSS1 ZNF25 PHTF2 ACADL EYA4
NDRG2 YIPF7 NEURL1 MSS51 MID2 PPP1R3A WI2-1896O14.1 AHCYL2 UBE2QL1 CAP2 NRG4 KCNS3 FAN1 ATP2A1 PDE4DIP NR1D2 SLC47A1 DUSP3 TRIM7 SYNPO SEMA4D MTERF4 PPP1R3C POLR3E KALRN
PPIP5K1 ART1 NIPSNAP2 TENT5C SEMA6C POU6F1 CAMK2B ARMH3 CLPX APOBEC2 UBE3B TNNT1 MYLK2 TRAK1 ANO5 SRRD TSPAN7 IL17D CLIP1 LGALSL UBAC1 MAOB NAA30 NUDT19 C2orf68
CMYA5 CBX7 IPO13 PEBP4 MAF SRL PPP3CB N4BP2L1 SLC2A4 SMYD4 KLHL27 MAPK12 AFF1 EEF2K KPNA1 ZNF423 USP24 LRRC30 FBXO31 AGMAT AVIL ILRUN EXOC6 GNAL STIM1
